Organism: Drosophila melanogaster
Source: Gene Ontology annotations
Aspect: molecular function
Evidence codes: IBA biological aspect of ancestor; IEA electronic annotation; ISS sequence or structural similarity

Genes annotated directly (1):
- CG1909 (uncharacterized protein): enables, IEA; ISS; IBA

GO term: acetylcholine receptor binding
Binding to an acetylcholine receptor.
Identifier: GO:0033130
Parent terms: is a signaling receptor binding
